# succinate-CoA ligase complex (GDP-forming) (GO:0045244)

Organism: Mus musculus
Source: miEAA, GO Annotations indirect mature

microRNAs (1):
mmu-miR-124-3p
